Hoplobatrachus occipitalis: curated Gene Ontology annotations
Source: UniProt-GOA
Evidence codes: EXP inferred from experiment

extracellular region (cellular component, GO:0005576)
- C0HL41 (Tigerinin-1O): located in, EXP PMID:27560386
- C0HL44 (Tigerinin-4O): located in, EXP PMID:27560386
- C0HL43 (Tigerinin-3O): located in, EXP PMID:27560386
- C0HL42 (Tigerinin-2O): located in, EXP PMID:27560386
